GO term: external side of apical plasma membrane
Species: Xenopus tropicalis
Database: Gene Ontology annotations
Description: The leaflet the apical region of the plasma membrane that faces the extracellular side of the cell, including any protein embedded in, attached to, or peripherally associated with it.
Identifier: GO:0098591
Parent terms: is a external side of plasma membrane; part of apical plasma membrane
Aspect: cellular component
Evidence codes: IBA biological aspect of ancestor

Genes annotated directly (2):
- lct (lactase-phlorizin hydrolase): is active in, IBA
- lct.2 (lactase, gene 2): is active in, IBA
